# Thecoma

Organism: Homo sapiens
Source: Rat Genome Database disease ontology annotations
Evidence codes: IAGP association of genotype and phenotype

A gonadal stromal neoplasm composed only of THECA CELLS, occurring mostly in the postmenopausal OVARY. It is filled with lipid-containing spindle cells and produces ESTROGENS that can lead to ENDOMETRIAL HYPERPLASIA; UTERINE HEMORRHAGE; or other malignancies in postmenopausal women and sexual precocity in girls. When tumors containing theca cells also contain FIBROBLASTS, they are identified as thecoma-fibroma tumors with less active hormone production.

Genes annotated directly (1):
- GNAI2 (G protein subunit alpha i2): IAGP from ClinVar

Identifier: DOID:9008813
Synonyms: Theca Cell Tumor; Theca Cell Tumors; Thecomas
Parent terms: is a sex cord-gonadal stromal tumor; is a Ovarian Neoplasms
